microRNA set: prostaglandin J receptor activity (GO:0001785)
Species: Mus musculus
Database: miEAA, GO Annotations indirect mature

microRNAs (6):
mmu-miR-343, mmu-miR-466d-5p, mmu-miR-466i-5p, mmu-miR-466k, mmu-miR-466l-5p, mmu-miR-881-3p
